Organism: Danio rerio
Source: FishEnrichr library Anatomy GeneRIF
Set type: genes linked to the term through PubMed papers that mention both

Genes (12):
- vangl2 (VANGL planar cell polarity protein 2)
- met (MET proto-oncogene, receptor tyrosine kinase)
- ntn4 (netrin 4)
- ntn2 (netrin 2)
- zic1 (zic family member 1 (odd-paired homolog, Drosophila))
- cdh2 (cadherin 2, type 1, N-cadherin (neuronal))
- gli2a (GLI family zinc finger 2a)
- tp53 (tumor protein p53)
- pcdh1g18 (protocadherin 1 gamma 18)
- klf8 (KLF transcription factor 8)
- sost (sclerostin)
- zic4 (zic family member 4)

Gene list: neuromere
